# HSF5 (heat shock transcription factor 5)

Organism: Homo sapiens
Source: ChEA3 tissue library, colon
Content: genes co-expressed with the factor in samples of this tissue

Co-expressed genes (299):
RPS15AP18 HORMAD2 OLFM5P VHLL SLC22A10 PGBP CCDC73 SPINK8 SPATA22 NIFKP8 DCDC2C CTB-164L20.1 SPACDR CFAP161 CATSPERT FNDC7 AC107982.4 OR1F2P YWHAQP7 IL17F RP11-147I3.1 SLC25A20P1 DNAI2 CATSPERD UBTFL6
TEKT1 ASB10 OR2C1 AP000438.4 C20orf173 WDR49 IL31 EVPLL ANKRD26P1 CD55 ADAM5 MSH4 VN1R110P HAUS6P1 ALLC GARIN5B CTB-60E11.11 RHOT1P3 PYGM RP11-174O3.1 RFPL3S SPMAP1 SPAG6 CCDC62 SCN11A
RP11-29H23.5 DNAH17 PSMB11 TEX29 PCDHA13 RP11-959F10.6 C1DP2 DNAH10OS TFAMP1 OR4D2 CCNB1IP1P1 RP3-477O4.5 CRYBA1 RP11-644F5.15 RP11-2C24.5 TEKT3 IL12RB2 KRTDAP NUP210L TNFRSF10D RP1-309K20.6 KRT18P17 GUCY2D GTF2B IL17B
HIPK4 RPS7P2 CHRNA6 CFAP45 SLC6A3 GNAT1 SLC10A5P1 FAM47B IL27RA TXNL4B CFAP53 GH1 DIPK2A RP11-342M1.6 PCDHAC1 TWF1P1 PRX ADCY10 IFNA2 GPR156 RP11-102M11.1 PCDHA1 VN1R11P TTC41P ZFR2
RP11-125O5.2 ATP6V1E1P1 DBR1 TBC1D15 CFAP58 SLC5A10 RP13-492C18.2 LILRP1 C1DP4 RLN3 TNXA GHC-602D8.2 IFNWP2 SLC22A16 MAP1LC3B2 KCNJ4 PDYN BICD1P1 RPL7AP64 RP11-876N24.1 RP11-109P14.8 RP11-29H23.6 EIF5A2P1 AC098592.6 SLC6A13
RP11-178C3.1 RSPH10B2 NLRP7 ZNF92 FABP12 ZBTB11 RPSAP52 CDKN2D RP4-791K14.2 CTNNA1P1 TRAV16 MEIOB AC090286.2 RNF148 TMEM81 CTSLP1 AC024937.2 HNRNPCP1 GOLGA6A RP11-113K21.3 CTD-3105H18.4 SPATA31H1 SLC22A14 RPS27P29 IFITM10
RP11-849F2.7 RYR1 TMEM38A TUBA3GP GAGE10 CTSLP6 DRC11L RP11-1E1.2 RP11-1259L22.2 GS1-124K5.2 LGALS13 TIGD3 AC016831.6 RP1-127B20.4 RP11-143H17.1 BOLA3P4 CMB9-14B22.1 AL590763.5 LGALS16 PCDHA8 SPATS1 MAK UCP3 EEF1DP8 OPRL1
TPTE2 KATNA1 RPL7P50 OR1X5P CPLX4 RP11-434D2.11 NLRP9 OR52B5P ADCY10P1 NACAP5 RP11-227H15.7 SLCO1B1 DLX2 IFNA12P SLC7A5P1 RP11-723O4.3 RP11-331F4.1 AC007390.4 ZBBX OR11H13P RP11-9L18.2 CTB-118P15.3 RNF175 HSPD1P10 CST9L
GAPDHP48 RP11-792A8.1 LDHC CABP5 THAP1 DCDC2B ENDOU RP5-945F2.1 AC064853.3 RP11-128A6.3 RP1-130H16.18 RP11-453O22.1 RP11-316E14.2 RBBP4P5 FBXO33 DNAH10 RFC3P1 PSD2 ANKRD34B MTND1P29 RP11-244H18.4 RP11-162O12.1 RP11-388E23.4 AC073465.3 AC098614.3
CIR1P3 OR4K16P HMGB1P32 ZNF705CP SLC4A1APP2 PCNPP4 EXOC7P1 THUMPD1P1 PHB2P1 UBE2V1P8 SETP11 LATS2 HNRNPH3P1 RP11-266I3.8 LL0XNC01-220B11.1 RP11-636N17.1 RP11-182E14.1 RP11-55C6.1 RP11-180I4.1 RP11-191A15.2 OR13C5 KRTAP13-6P GS1-466O4.2 MORF4L1P6 RP11-529J17.1
RP11-361M10.3 RP13-278H16.2 DDX39AP1 OR51F5P NHLRC4 HAL RP11-609L23.2 GPR149 PTCD2P2 GPC5 MRPL50P4 IRF5P1 ZNF863P RP11-226P1.1 CNN2P9 RP11-129H15.1 STK33P1 RP11-432L12.1 ART2P RP11-317M22.1 TUBB8P7 RP1-137F1.3 RP11-10F11.3 CNOT7P1 PRAMEF33
ECM1P2 RP11-320J16.1 MEX3C MKNK2P1 ARRDC5 C4BPAP2 OR10D1P SEPTIN7P5 MTCYBP11 RP3-358H7.1 AP000244.11 SETP7 OR11G2 CTC-535M15.1 RP11-74D7.1 MTND6P11 RP11-252O18.2 RP11-348M3.6 ZNF92P2 PAPOLB RP11-265D19.8 TSEN15P1 NEB ZNF646P1
